oxidized purine DNA binding (GO:0032357)
Mus musculus, miEAA, GO Annotations indirect mature

microRNAs (13):
mmu-miR-3089-5p, mmu-miR-466c-3p, mmu-miR-466o-3p, mmu-miR-876-5p, mmu-miR-3082-5p, mmu-miR-466m-3p, mmu-miR-466p-3p, mmu-miR-1b-5p, mmu-miR-5135, mmu-miR-1195, mmu-miR-759, mmu-miR-466b-3p, mmu-miR-1199-5p
